2022-03-06 00:00:00
Mus musculus, miEAA, miRTarBase mature

microRNAs (6):
mmu-miR-17-5p mmu-miR-324-3p mmu-miR-340-5p mmu-miR-362-5p mmu-miR-425-5p mmu-miR-9-5p
